Organism: Homo sapiens
Source: Harmonizome dataset Reactome Pathways 2024
Set type: pathway
Association: protein-pathway associations from curated pathways
Measurement: association by literature curation

Genes (17):
BTK, CD14, CD36, FGA, FGB, FGG, HMGB1, LY96, MYD88, S100A1, S100A8, S100A9, TIRAP, TLR1, TLR2, TLR4, TLR6

Gene list: MyD88 deficiency (TLR2/4)
Link: https://reactome.org/PathwayBrowser/#/R-HSA-5602498
